Organism: Sus scrofa
Source: Gene Ontology annotations
Aspect: biological process
Evidence codes: IEA electronic annotation

Genes annotated directly (2):
- OGDH (oxoglutarate dehydrogenase): involved in, IEA
- LRRK2 (leucine rich repeat kinase 2): involved in, IEA

Further genes annotated to more specific terms (2):
- ROBO1 (roundabout guidance receptor 1)
- SLIT2 (slit guidance ligand 2)

GO term: tangential migration from the subventricular zone to the olfactory bulb
The migration of cells in the telencephalon from the subventricular zone to the olfactory bulb in which cells move orthogonally to the direction of radial migration and do not use radial glial cell processes as substrates for migration.
Identifier: GO:0022028
Synonyms: rostral migratory stream migration
Parent terms: is a telencephalon cell migration; part of olfactory bulb development
Child terms with annotated genes: postnatal olfactory bulb interneuron migration (2)
